histone H3K36me3 reader activity
Bos taurus, Gene Ontology annotations

A histone reader that recognizes a histone H3 trimethylated at lysine 36.

Identifier: GO:0140003
Parent terms: is a histone H3 reader activity
Aspect: molecular function
Evidence codes: IEA electronic annotation

Genes annotated directly: enables, IEA (5):
PWWP2A, PHF1, PHF19, ZCWPW1, ZMYND11
